POU2F3 (POU class 2 homeobox 3)
Homo sapiens, ChEA3 tissue library, circulatory

Content: genes co-expressed with the factor in samples of this tissue

Co-expressed genes (300):
RP11-15G8.1, CTSW, MIXL1, BCL2L14, CCNB3P1, LLNLF-187D8.1, PLD5, CNDP1, LIN52, AICDA, KCNG4, SLC7A9, UNGP1, CDHR4, DLX6, ZNF280B, TDRD12, KB-1980E6.2, EIF5AP2, KLK11, CNR2, FAM76A, PNPLA1, ADD2, RP11-34P1.1,
KCNH6, PCDHA5, SCYL3, MIX23, RP1-296G17.3, TAT, PGBD5, CHST5, C10orf67, NR6A1, PCDHB1, RP11-492D6.3, GSDMA, RIPPLY3, GJD2, ABC7-42418200C9.1, SIX3, AC073055.2, RPL23AP87, NOG, FUT2BP, SLC60A2P1, GBP1P1, DCD, TTC22,
STK31, RP13-93L13.2, CIROZ, AZU1, RP11-480I12.9, BTN3A2, ELAVL3, MS4A10, RP11-617J18.1, SLC3A1, EIF3EP2, RP11-643G16.4, OR51E2, ZNF688, AC013474.4, ANKS1B, GGT6, CRB1, CTD-2521M24.4, RP11-154D6.2, DDX25, AMER3, PDZD7, MTHFD2P1, TTLL2,
CTD-2369P2.10, FFAR2, PPIL6, ZNF99, AC005176.2, ADAM29, RP11-209M4.1, LYPD4, TBX6, UBTFL9, CRIPTO3, LILRA5, SLC25A48, RPS13P2, NEK8, RP5-928E24.4, RP11-354K4.1, AC002429.5, MYO3B, GRM3, SLITRK2, IQCN, CTC-479C5.12, APOOL, ARHGEF26,
THRB, RP11-113I24.1, RIC8B, SLC25A45, EEF1A1P31, BICDL2, RP11-339B9.1, CELF5, METTL2A, CRIPT, ARID3A, HNF4A, CTB-159G17.3, SENP7, GEMIN6, Z97634.3, TBXA2R, SLC35F1, AC004386.4, AC006509.7, OR9Q1, RP11-382D8.5, SLC17A8, MEFV, HMGN2P17,
OPRK1, AC091493.1, SYT14, CAPN12, SYT12, OLA1P2, LRRC4C, LYPD5, ABC13-47656900H15.1, RP11-484L7.1, KLHL35, MARCHF6, TPM4P1, IGHVII-20-3, RP11-503N18.5, LCMT2, UBTFL11, PER2, PCNX2, CPB1, CNEP1R1, PLAG1, SLC36A2, RP1-190J20.2, LRTM1,
SPATA17, MOGAT3, TTPA, CICP27, PAN3, GCM1, CEACAM8, NMD3, RP11-629F19.1, HTATSF1P1, PDGFA, FAM124A, RP11-358L22.2, IBA57, LDLRAD1, CYP3A43, RPSAP36, EFCAB11, ARX, AARS1P1, ABC12-47043100G14.2, ABHD17AP7, AC003958.6, AC004062.2, AC004866.1,
AC005040.3, AC005042.1, AC005176.1, AC005176.3, AC005178.1, AC005626.3, AC005741.2, AC005777.3, AC005794.1, AC006070.12, AC006133.7, AC006328.1, AC006328.9, AC006335.10, AC006390.4, AC006499.9, AC007115.3, AC007322.1, AC007322.3, AC007322.5, AC007742.3, AC007967.2, AC007967.4, AC008622.1, AC008641.1,
AC008984.7, AC009161.1, LINC03052, AC009237.6, AC009477.7, AC009480.4, AC009491.1, AC009892.2, AC009947.5, AC009969.1, AC010086.5, AC010141.1, AC010141.6, AC010141.8, AC010154.2, AC010518.2, AC010518.3, AC011233.2, AC011380.1, AC012005.2, AC012075.1, AC012363.1, AC013410.2, AC013442.1, AC015818.6,
AC016734.1, AC018696.4, AC018880.1, AC018902.1, AC019185.3, AC022210.1, AC023274.4, AC023274.6, AC024082.3, AC026449.1, AC027124.2, AC027124.3, AC053503.2, AC055866.1, AC062016.3, AC063956.1, AC063956.2, AC068287.1, AC069499.1, AC073130.2, AC073464.6, AC078974.2, AC087499.8, AC087651.1, AC090955.5,
AC091069.1, AC091304.1, AC092170.1, AC092601.1, AC092628.3, AC097463.2, AC097499.2, AC098784.1, AC103563.3, AC103563.6, AC104581.1, AC105009.1, AC106901.1, AC112719.1, AC114755.2, AC126407.1, AC127391.3, AC133104.2, AC136616.3, AC137675.1, AC138623.1, AC171558.2, ADAM20P3, AF196972.10, AF228730.5,
AF238380.8, AGPAT5P1, AL031601.4, AL049872.1, AL135842.1, AL138751.1, AL158839.1, AL162426.1, AL356135.1, AL591704.7, AL645922.1, AP000244.11, AP000350.8, AP000567.27, AP000648.3, AP000705.6, AP000859.4, AP001506.1, AP001888.1, AP006294.2, AP1B1P2, APOOP3, ARAFP1, ARAFP2, ARAFP3
